microRNA set: CCCGGAG
Species: Homo sapiens
Database: miEAA, miRBase Seed family mature

microRNAs (1):
hsa-miR-10398-3p
